Term: milk
Species: Homo sapiens
Database: TISSUES (Jensen lab), knowledge channel; confidence from 1 to 5
Description: A fluid secreted by the mammary glands of females for the nourishment of their young; especially: cow's milk used as a food by humans.
Identifier: BTO:0000868
Aspect: BrendaTissueOBO

Genes annotated directly: confidence 4, UniProtKB-RC (32):
AZGP1, BTN1A1, C4A, CD36, CD59, CEL, CHRDL2, CLU, FGG, FOLR1, JCHAIN, KLK12, LALBA, LGALS3BP, LPL, LPO, LRG1, LTF, LYZ, MFGE8, MRC1, MUC4, PIGR, PIP, PLG,
PSAP, SPINT1, SPP1, ST14, TNC, WNT2B, XDH
